Familial cardiomyopathy
Homo sapiens, DisGeNET, all sources

UMLS: C0264789
Class: Disease or Syndrome

Score below 0.1, mostly text-mined (10):
LMNA, DES, DMD, FLNC, MYH7, PLN, TTN, BAG3, SLC39A8, FHOD3
